GO0060840 artery development
Homo sapiens, miEAA, miRWalk GO mature

microRNAs (36):
hsa-miR-186-5p hsa-miR-185-5p hsa-miR-7-5p hsa-miR-210-3p hsa-miR-19a-3p hsa-miR-194-5p hsa-miR-17-5p hsa-miR-10a-5p hsa-miR-302c-3p hsa-miR-20a-5p hsa-miR-155-5p hsa-miR-128-3p hsa-miR-92a-3p hsa-miR-200c-3p hsa-miR-615-3p hsa-miR-129-5p hsa-miR-93-3p hsa-miR-93-5p hsa-miR-140-3p hsa-miR-103a-3p hsa-let-7e-5p hsa-miR-130a-3p hsa-miR-1301-3p hsa-miR-26b-5p hsa-miR-141-3p
hsa-miR-181c-5p hsa-miR-19b-3p hsa-miR-16-5p hsa-miR-335-5p hsa-miR-192-5p hsa-miR-122-5p hsa-miR-148b-3p hsa-miR-21-5p hsa-miR-100-5p hsa-miR-101-3p hsa-miR-215-5p
